# Osteoblasts, Olfactory bulb

Organism: Danio rerio
Source: singleCellBase
Tissue: Olfactory bulb

Markers, PMID 32379366 (3):
- bglap (bone gamma-carboxyglutamate protein)
- sp7 (Sp7 transcription factor)
- spp1 (secreted phosphoprotein 1)

Papers: Fgfr3 Is a Positive Regulator of Osteoblast Expansion and Differentiation During Zebrafish Skull Vault Development
